Organism: Homo sapiens
Source: MSigDB 2026.2.Hs, GO cellular component

Members (5):
VAMP2, STX1A, NAPB, SNAP25, NAPA

Set: GOCC_SYNAPTOBREVIN_2_SNAP_25_SYNTAXIN_1A_COMPLEX
synaptobrevin 2-SNAP-25-syntaxin-1a complex
Exact source: GO:0070044
